cnnm4
Homo sapiens, Harmonizome dataset GeneRIF Biological Term Annotations

cyclin and CBS domain divalent metal cation transport mediator 4. This gene encodes a member of the ancient conserved domain containing protein family. Members of this protein family contain a cyclin box motif and have structural similarity to the cyclins. The encoded protein may play a role in metal ion transport. Mutations in this gene are associated with Jalili syndrome which consists of cone-rod dystrophy and amelogenesis imperfecta. [provided by RefSeq, Feb 2010] (NCBI Entrez Gene Database, 26504)

Set type: biological term
Association: gene-biological term associations from literature-supported statements describing functions of genes
Measurement: association by literature curation

Genes (2):
- CNNM4 (cyclin and CBS domain divalent metal cation transport mediator 4)
- AP1M1 (adaptor related protein complex 1 subunit mu 1)
